# Adult Subependymal Giant Cell Astrocytoma

Organism: Homo sapiens
Source: DisGeNET, all sources
Class: Neoplastic Process

Score below 0.1, mostly text-mined (14):
- MTOR (mechanistic target of rapamycin kinase)
- TSC1 (TSC complex subunit 1)
- TSC2 (TSC complex subunit 2)
- ANXA6 (annexin A6)
- ATRX (ATRX chromatin remodeler)
- CDK1 (cyclin dependent kinase 1)
- DCX (doublecortin)
- DPYSL3 (dihydropyrimidinase like 3)
- MYC (MYC proto-oncogene, bHLH transcription factor)
- SLC12A3 (solute carrier family 12 member 3)
- NKX2-1 (NK2 homeobox 1)
- TP53 (tumor protein p53)
- TESC (tescalcin)
- UBASH3B (ubiquitin associated and SH3 domain containing B)

UMLS: C1832033
